# BMPR1A

Organism: Homo sapiens
Source: Harmonizome dataset KEA Substrates of Kinases
Set type: kinase
Association: substrate-kinase associations from low-throughput or high-throughput phosphoproteomics data
Measurement: association by data aggregation

bone morphogenetic protein receptor, type IA. The bone morphogenetic protein (BMP) receptors are a family of transmembrane serine/threonine kinases that include the type I receptors BMPR1A and BMPR1B and the type II receptor BMPR2. These receptors are also closely related to the activin receptors, ACVR1 and ACVR2. The ligands of these receptors are members of the TGF-beta superfamily. TGF-betas and activins transduce their signals through the formation of heteromeric complexes with 2 different types of serine (threonine) kinase receptors: type I receptors of about 50-55 kD and type II receptors of about 70-80 kD. Type II receptors bind ligands in the absence of type I receptors, but they require their respective type I receptors for signaling, whereas type I receptors require their respective type II receptors for ligand binding. [provided by RefSeq, Jul 2008] (NCBI Entrez Gene Database, 657)

Genes (1):
- SMAD1 (SMAD family member 1)

Link: http://www.ncbi.nlm.nih.gov/gene/657
